# limbic system development

Organism: Gallus gallus
Source: Gene Ontology annotations
Aspect: biological process
Evidence codes: IEA electronic annotation

The progression of the limbic system over time from its initial formation until its mature state. The limbic system is a collection of structures in the brain involved in emotion, motivation and emotional aspects of memory.

Genes annotated directly (1):
- CNTNAP2 (contactin associated protein 2): involved in, IEA

Further genes annotated to more specific terms (10):
BLOC1S6, CTNNB1, EPHA5, FOXB1, NRP2, PRDM13, SCT, SEMA3E, SOX3, UQCRQ

Identifier: GO:0021761
Parent terms: is a system development; is a animal gross anatomical part developmental process; part of forebrain development
Child terms with annotated genes: hippocampus development (2); mammillary body development (1); hypothalamus development (8)
